poly(A) binding
Candida dubliniensis CD36, Gene Ontology annotations

Binding to a sequence of adenylyl residues in an RNA molecule, such as the poly(A) tail, a sequence of adenylyl residues at the 3' end of eukaryotic mRNA.

Identifier: GO:0008143
Synonyms: poly(A) binding, within an RNA molecule; poly(rA) binding; poly-A binding; polyadenylate binding
Parent terms: is a poly-purine tract binding
Aspect: molecular function
Evidence codes: IEA electronic annotation

Genes annotated directly (1):
- CD36_70460 (uncharacterized protein): enables, IEA
